Organism: Homo sapiens
Source: Gene Ontology annotations
Aspect: cellular component
Evidence codes: EXP inferred from experiment; IBA biological aspect of ancestor; IEA electronic annotation; IPI physical interaction

Genes annotated directly (3):
- MAX (MYC associated transcriptional regulator X): is active in, EXP PMID:36174765 | part of, IPI PMID:10597290; IPI PMID:12553908; IEA
- MYC (MYC proto-oncogene, bHLH transcription factor): part of, IPI PMID:12553908; IBA
- MYCN (MYCN proto-oncogene, bHLH transcription factor): part of, IPI PMID:10597290

GO term: Myc-Max complex
A transcription factor complex that consists of a heterodimer of the bHLH-ZIP proteins Myc and Max.
Identifier: GO:0071943
Parent terms: is a RNA polymerase II transcription regulator complex
